GABRA3
Homo sapiens, Harmonizome dataset Pathway Commons Protein-Protein Interactions

gamma-aminobutyric acid (GABA) A receptor, alpha 3. GABA is the major inhibitory neurotransmitter in the mammalian brain where it acts at GABA-A receptors, which are ligand-gated chloride channels. Chloride conductance of these channels can be modulated by agents such as benzodiazepines that bind to the GABA-A receptor. At least 16 distinct subunits of GABA-A receptors have been identified. [provided by RefSeq, Jul 2008] (NCBI Entrez Gene Database, 2556)

Link: http://www.ncbi.nlm.nih.gov/gene/2556
Set type: interacting protein
Association: protein-protein associations from low-throughput or high-throughput protein-protein interaction data
Measurement: association by data aggregation

Genes (11):
UGT2B7 GABRG3 GABRA2 GABRB3 GABRA1 PIK3R1 GABRA6 GABRB2 UBQLN1 GABRA4 SDCBP2
